Disease: Brain Injuries
Species: Homo sapiens
Database: Comparative Toxicogenomics Database
Identifier: MESH:D001930

Marker or mechanism genes (63):
- TNFRSF14 (TNF receptor superfamily member 14): PMID 23159883
- ASTN1 (astrotactin 1): PMID 14499481
- GABRB3 (gamma-aminobutyric acid type A receptor subunit beta3): PMID 23159883
- TNFRSF13C (TNF receptor superfamily member 13C): PMID 23159883
- IL12RB2 (interleukin 12 receptor subunit beta 2): PMID 23159883
- PGLYRP1 (peptidoglycan recognition protein 1): PMID 21549006
- FOS (Fos proto-oncogene, AP-1 transcription factor subunit): PMID 9630518
- IL13RA2 (interleukin 13 receptor subunit alpha 2): PMID 23159883
- IL17RD (interleukin 17 receptor D): PMID 23159883
- TLR1 (toll like receptor 1): PMID 21549006
- CHRM2 (cholinergic receptor muscarinic 2): PMID 23159883
- IL9R (interleukin 9 receptor): PMID 23159883
- LY86 (lymphocyte antigen 86): PMID 21549006
- IL7 (interleukin 7): PMID 23159883
- IL31RA (interleukin 31 receptor A): PMID 23159883
- IL10 (interleukin 10): PMID 21549006
- MIR132 (microRNA 132): PMID 23159883
- TNFRSF26: PMID 23159883
- JUN (Jun proto-oncogene, AP-1 transcription factor subunit): PMID 21549006
- IL2 (interleukin 2): PMID 23159883
- IL1B (interleukin 1 beta): PMID 19800810, 21549006
- TLR9 (toll like receptor 9): PMID 21549006
- TLR4 (toll like receptor 4): PMID 21549006
- HSPA1A (heat shock protein family A (Hsp70) member 1A): PMID 21549006
- ENO2 (enolase 2): PMID 34533065
- CD14 (CD14 molecule): PMID 21549006
- S100B (S100 calcium binding protein B): PMID 11520488, 21783483
- IL1R1 (interleukin 1 receptor type 1): PMID 21549006
- CCL2 (C-C motif chemokine ligand 2): PMID 21549006
- IFNL3 (interferon lambda 3): PMID 23159883
- GABRG3 (gamma-aminobutyric acid type A receptor subunit gamma3): PMID 23159883
- TNFRSF13B (TNF receptor superfamily member 13B): PMID 23159883
- GRM8 (glutamate metabotropic receptor 8): PMID 23159883
- TNF (tumor necrosis factor): PMID 19800810, 21549006
- LSG1 (large 60S subunit nuclear export GTPase 1): PMID 14499481
- IL18R1 (interleukin 18 receptor 1): PMID 23159883
- CSF3 (colony stimulating factor 3): PMID 21549006
- CEBPB (CCAAT enhancer binding protein beta): PMID 21549006
- MPO (myeloperoxidase): PMID 23159883
- CHRNA7 (cholinergic receptor nicotinic alpha 7 subunit): PMID 23159883
- PTGS2 (prostaglandin-endoperoxide synthase 2): PMID 12410334, 20810888, 21549006
- ASIC1 (acid sensing ion channel subunit 1): PMID 21307247
- CLEC4E (C-type lectin domain family 4 member E): PMID 21549006
- CES1 (carboxylesterase 1): PMID 23159883
- IRF1 (interferon regulatory factor 1): PMID 21549006
- TNFSF12 (TNF superfamily member 12): PMID 23159883
- MMP9 (matrix metallopeptidase 9): PMID 19631748
- PARP1 (poly(ADP-ribose) polymerase 1): PMID 17640816
- PPP3CA (protein phosphatase 3 catalytic subunit alpha): PMID 14499481
- MIR183 (microRNA 183): PMID 23159883
- IL6 (interleukin 6): PMID 19800810, 21549006, 23159883
- APEX1 (apurinic/apyrimidinic endodeoxyribonuclease 1): PMID 11447995
- BDNF (brain derived neurotrophic factor): PMID 15500971, 21269288
- CFB (complement factor B): PMID 17474994
- IL1A (interleukin 1 alpha): PMID 21549006
- TRAF4 (TNF receptor associated factor 4): PMID 23159883
- TICAM2 (TIR domain containing adaptor molecule 2): PMID 21549006
- CXCL10 (C-X-C motif chemokine ligand 10): PMID 21549006
- TNFSF10 (TNF superfamily member 10): PMID 23159883
- TNFRSF1A (TNF receptor superfamily member 1A): PMID 21549006
- ALB (albumin): PMID 17188501, 7909931
- TLR2 (toll like receptor 2): PMID 21549006
- GSK3B (glycogen synthase kinase 3 beta): PMID 24675465

Therapeutic target genes (13):
- NPPB (natriuretic peptide B): PMID 19803787
- IL1RN (interleukin 1 receptor antagonist): PMID 25665855
- BECN1 (beclin 1): PMID 34929507
- SOD2 (superoxide dismutase 2): PMID 24462953
- BDNF (brain derived neurotrophic factor): PMID 15500971, 21269288
- NOX4 (NADPH oxidase 4): PMID 36762617
- S100B (S100 calcium binding protein B): PMID 11520488, 21783483
- FGF2 (fibroblast growth factor 2): PMID 21269288
- UCP2 (uncoupling protein 2): PMID 12858170
- EPO (erythropoietin): PMID 20833152
- CDKN1A (cyclin dependent kinase inhibitor 1A): PMID 40852845
- SERPINC1 (serpin family C member 1): PMID 21534203
- VEGFA (vascular endothelial growth factor A): PMID 18065154
